Organism: Escherichia coli K-12
Source: Gene Ontology annotations
Aspect: molecular function
Evidence codes: IDA direct assay

Genes annotated directly (1):
- ydjG: enables, IDA PMID:16813561

GO term: methylglyoxal reductase (NADH) activity
Catalysis of the reaction: (R)-lactaldehyde + NAD+ = methylglyoxal + NADH + H+.
Identifier: GO:0019170
Synonyms: D-lactaldehyde dehydrogenase activity; methylglyoxal reductase (NADH-dependent) activity; methylglyoxal reductase activity
Parent terms: is a oxidoreductase activity, acting on the CH-OH group of donors, NAD or NADP as acceptor
